Organism: Homo sapiens
Source: Enrichr library PFOCR Pathways 2023
Set type: genes read from a pathway figure of a published paper
Resource: https://pfocr.wikipathways.org/

Genes (27):
- F5 (coagulation factor V)
- IRF7 (interferon regulatory factor 7)
- F2 (coagulation factor II, thrombin)
- SAA2 (serum amyloid A2)
- JUND (JunD proto-oncogene, AP-1 transcription factor subunit)
- CD40 (CD40 molecule)
- CD28 (CD28 molecule)
- AGT (angiotensinogen)
- IL13 (interleukin 13)
- F8 (coagulation factor VIII)
- CCL3 (C-C motif chemokine ligand 3)
- SATB1 (SATB homeobox 1)
- IL6 (interleukin 6)
- RB1 (RB transcriptional corepressor 1)
- HBB-BT
- MCL1 (MCL1 apoptosis regulator, BCL2 family member)
- DNAJA1 (DnaJ heat shock protein family (Hsp40) member A1)
- HBB-BS
- VWF (von Willebrand factor)
- SAA1 (serum amyloid A1)
- HBB (hemoglobin subunit beta)
- GP1BA (glycoprotein Ib platelet subunit alpha)
- AGER (advanced glycosylation end-product specific receptor)
- S100B (S100 calcium binding protein B)
- F9 (coagulation factor IX)
- TAF8 (TATA-box binding protein associated factor 8)
- TNFSF8 (TNF superfamily member 8)

Gene list: PMC7960940 F8
Study: PMC7960940
